# viral genome replication

Organism: Rattus norvegicus
Source: Gene Ontology annotations
Aspect: biological process
Evidence codes: IEA electronic annotation; ISO sequence orthology; ISS sequence or structural similarity

Any process involved directly in viral genome replication, including viral nucleotide metabolism.

Genes annotated directly (5):
- Gas6 (growth arrest specific 6): involved in, ISS; IEA; ISO
- Grk2 (G protein-coupled receptor kinase 2): involved in, ISO
- Kpna6 (karyopherin subunit alpha 6): acts upstream of or within, ISO
- Slc38a8 (solute carrier family 38, member 8): acts upstream of or within, ISO
- Vcp (valosin-containing protein): involved in, IEA; ISO

Further genes annotated to more specific terms (7):
Atg16l1 Atg16l2 Atg5 Atg7 Pcbp1 Pcbp2 Smarcb1

Identifier: GO:0019079
Parent terms: is a viral process; part of viral life cycle
Child terms with annotated genes: viral RNA genome replication (7)
